Relations of Homo sapiens CDC42EP2 in curated interaction databases, through Pathway Commons

CDC42EP2 interacts with ARHGAP26 (IntAct/BioGRID) [PMID 21516116, 25416956, 26871637]; ARL13B (BioGRID) [PMID 35844135]; ARL14 (BioGRID) [PMID 35844135]; ARL4C (BioGRID) [PMID 35844135]; CASS4 (IntAct/BioGRID) [PMID 31413325, 32296183]; CDC42 (BIND/IntAct/BioGRID/HPRD) [PMID 10490598, 11035016, 20936779, 21988832, 25416956, 31478661 and 2 more]; COX5B (IntAct/BioGRID) [PMID 32296183]; HNF4A (BIND) [PMID 14988562]; KCNK3 (IntAct) [PMID 36012204]; NEDD9 (IntAct/BioGRID) [PMID 32296183]; NME7 (IntAct/BioGRID) [PMID 25416956, 32296183]; NRAS (BioGRID) [PMID 30639242]; PCNA (IntAct) [PMID 26030842]; PICK1 (IntAct/BioGRID) [PMID 32296183]; RHOQ (BIND/BioGRID/HPRD) [PMID 10490598, 31871319]; SEPTIN6 (BioGRID) [PMID 11584266]; SEPTIN7 (BioGRID/HPRD) [PMID 11584266]; SNCA (BioGRID) [PMID 18541383]; VIRMA (BioGRID) [PMID 29507755].